Organism: Homo sapiens
Source: Enrichr library GTEx Tissues V8 2023
Set type: genes expressed above or below average in a tissue or tissue sample
Resource: https://gtexportal.org/home/

Up-regulated or higher (100):
- REG1B (regenerating family member 1 beta)
- TRPV6 (transient receptor potential cation channel subfamily V member 6)
- CELA2A (chymotrypsin like elastase 2A)
- RBPJL (recombination signal binding protein for immunoglobulin kappa J region like)
- AQP12A (aquaporin 12A)
- HOMER2 (homer scaffold protein 2)
- CEL (carboxyl ester lipase)
- GPHA2 (glycoprotein hormone subunit alpha 2)
- G6PC2 (glucose-6-phosphatase catalytic subunit 2)
- REG3G (regenerating family member 3 gamma)
- GNMT (glycine N-methyltransferase)
- INS (insulin)
- KCNK16 (potassium two pore domain channel subfamily K member 16)
- PLA2G1B (phospholipase A2 group IB)
- CPA2 (carboxypeptidase A2)
- CELA2B (chymotrypsin like elastase 2B)
- AQP12B (aquaporin 12B)
- PDX1 (pancreatic and duodenal homeobox 1)
- KLK1 (kallikrein 1)
- GATM (glycine amidinotransferase)
- CPA1 (carboxypeptidase A1)
- ARL5C (ARF like GTPase 5C)
- XBP1 (X-box binding protein 1)
- ERP27 (endoplasmic reticulum protein 27)
- GUCA1C (guanylate cyclase activator 1C)
- CELA3A (chymotrypsin like elastase 3A)
- IL22RA1 (interleukin 22 receptor subunit alpha 1)
- PKHD1 (PKHD1 ciliary IPT domain containing fibrocystin/polyductin)
- CFTR (CF transmembrane conductance regulator)
- TMEM97 (transmembrane protein 97)
- OR10G4 (olfactory receptor family 10 subfamily G member 4)
- PNLIP (pancreatic lipase)
- CTRB1 (chymotrypsinogen B1)
- BNIP3 (BCL2 interacting protein 3)
- AMY1C (amylase alpha 1C)
- AMY2B (amylase alpha 2B)
- GP2 (glycoprotein 2)
- PDIA2 (protein disulfide isomerase family A member 2)
- SLC4A4 (solute carrier family 4 member 4)
- CTRL (chymotrypsin like)
- PRDX4 (peroxiredoxin 4)
- PNLIPRP2 (pancreatic lipase related protein 2 (gene/pseudogene))
- KIRREL2 (kirre like nephrin family adhesion molecule 2)
- BHLHA15 (basic helix-loop-helix family member a15)
- REG1A (regenerating family member 1 alpha)
- CELA3B (chymotrypsin like elastase 3B)
- SLC38A5 (solute carrier family 38 member 5)
- PRSS2 (serine protease 2)
- EPB41L4B (erythrocyte membrane protein band 4.1 like 4B)
- TMED6 (transmembrane p24 trafficking protein 6)
- GRPR (gastrin releasing peptide receptor)
- TPST2 (tyrosylprotein sulfotransferase 2)
- CTRB2 (chymotrypsinogen B2)
- AQP8 (aquaporin 8)
- GPR150 (G protein-coupled receptor 150)
- SLC43A1 (solute carrier family 43 member 1)
- AMY1B (amylase alpha 1B)
- LENG9 (leukocyte receptor cluster member 9)
- SCTR (secretin receptor)
- NPHS1 (NPHS1 adhesion molecule, nephrin)
- P4HB (prolyl 4-hydroxylase subunit beta)
- OR8D4 (olfactory receptor family 8 subfamily D member 4)
- IAPP (islet amyloid polypeptide)
- CTRC (chymotrypsin C)
- FBXW12 (F-box and WD repeat domain containing 12)
- PDCD4 (programmed cell death 4)
- CLPSL2 (colipase like 2)
- SLC30A2 (solute carrier family 30 member 2)
- PGGHG (protein-glucosylgalactosylhydroxylysine glucosidase)
- SYCN (syncollin)
- PTF1A (pancreas associated transcription factor 1a)
- MNX1 (motor neuron and pancreas homeobox 1)
- ANXA4 (annexin A4)
- OR4D5 (olfactory receptor family 4 subfamily D member 5)
- CUZD1 (CUB and zona pellucida like domains 1)
- GLP1R (glucagon like peptide 1 receptor)
- LHFPL5 (LHFPL tetraspan subfamily member 5)
- SLC39A5 (solute carrier family 39 member 5)
- SLC30A8 (solute carrier family 30 member 8)
- TECPR1 (tectonin beta-propeller repeat containing 1)
- PNLIPRP1 (pancreatic lipase related protein 1)
- FKBP11 (FKBP prolyl isomerase 11)
- CLDN10 (claudin 10)
- AMY2A (amylase alpha 2A)
- FAM3B (FAM3 metabolism regulating signaling molecule B)
- GCG (glucagon)
- PRSS3 (serine protease 3)
- SPINK1 (serine peptidase inhibitor Kazal type 1)
- RNF186 (ring finger protein 186)
- ERICH5 (glutamate rich 5)
- ONECUT1 (one cut homeobox 1)
- ERO1B (endoplasmic reticulum oxidoreductase 1 beta)
- SEL1L (SEL1L adaptor subunit of SYVN1 ubiquitin ligase)
- SERPINI2 (serpin family I member 2)
- AKR7A3 (aldo-keto reductase family 7 member A3)
- CPB1 (carboxypeptidase B1)
- OR6M1 (olfactory receptor family 6 subfamily M member 1)
- NR5A2 (nuclear receptor subfamily 5 group A member 2)
- PRSS1 (serine protease 1)
- CLPS (colipase)

Set: Pancreas Male 40-49
